# amyloid-beta formation

Organism: Homo sapiens
Source: Gene Ontology annotations
Aspect: biological process
Evidence codes: EXP inferred from experiment; IBA biological aspect of ancestor; IDA direct assay; IEA electronic annotation; IGI genetic interaction; IMP mutant phenotype

The generation of amyloid-beta by cleavage of the amyloid precursor protein (APP).

Genes annotated directly (9):
- ABCA7 (ATP binding cassette subfamily A member 7): involved in, IMP PMID:26260791; IEA
- APH1A (aph-1A gamma-secretase subunit): involved in, IMP PMID:12297508; IGI with APP, PSEN1 PMID:12763021; IMP PMID:25043039; IMP PMID:26280335; 2 more
- APH1B (aph-1B gamma-secretase subunit): involved in, IGI with APP, PSEN1 PMID:12763021; IDA (has input APP) PMID:27608597; IBA
- APOA1 (apolipoprotein A1): involved in, EXP PMID:27992182; IDA PMID:27992182
- BACE1 (beta-secretase 1): involved in, IDA PMID:10677483; IDA (has output APP; occurs in future brain; has output APP; occurs in future brain) PMID:24352696
- NCSTN (nicastrin): involved in, IMP PMID:12297508; IGI with APP, PSEN1 PMID:12763021; IMP PMID:25043039; IMP PMID:26280335; 1 more
- PSEN1 (presenilin 1): involved in, IMP PMID:12297508; IGI with APP PMID:12763021; IMP PMID:26280335; IDA (has input APP) PMID:27608597; 1 more
- PSEN2 (presenilin 2): involved in, IDA PMID:10497236; IDA PMID:10652302; IDA PMID:16752394; IDA PMID:27293189; 3 more
- PSENEN (presenilin enhancer, gamma-secretase subunit): involved in, IMP PMID:12660785; IGI with APP, PSEN1 PMID:12763021; IMP PMID:25043039; IMP PMID:26280335

Identifier: GO:0034205
Synonyms: beta-amyloid formation; beta-amyloid polypeptide formation from amyloid precursor protein; beta-amyloid polypeptide formation from APP
Parent terms: is a amyloid precursor protein catabolic process; is a amyloid-beta metabolic process
